Set: TG(18:0/22:2(13Z,16Z)/18:3(9Z,12Z,15Z))
Species: Homo sapiens
Database: Harmonizome dataset HMDB Metabolites of Enzymes
Link: http://www.hmdb.ca/metabolites/HMDB45228
Set type: metabolite
Association: protein-metabolite associations by manual literature curation
Measurement: association by literature curation

Genes (34):
- PNPLA4 (patatin like domain 4, phospholipase and triacylglycerol lipase)
- LIPE (lipase E, hormone sensitive type)
- DGAT1 (diacylglycerol O-acyltransferase 1)
- SLC27A1 (solute carrier family 27 member 1)
- APOA1 (apolipoprotein A1)
- MGLL (monoglyceride lipase)
- PNLIPRP1 (pancreatic lipase related protein 1)
- MOGAT1 (monoacylglycerol O-acyltransferase 1)
- P4HB (prolyl 4-hydroxylase subunit beta)
- PLB1 (phospholipase B1)
- CEL (carboxyl ester lipase)
- MOGAT3 (monoacylglycerol O-acyltransferase 3)
- CD36 (CD36 molecule (CD36 blood group))
- PNLIPRP2 (pancreatic lipase related protein 2 (gene/pseudogene))
- APOA5 (apolipoprotein A5)
- CPT2 (carnitine palmitoyltransferase 2)
- LIPC (lipase C, hepatic type)
- LIPF (lipase F, gastric type)
- CETP (cholesteryl ester transfer protein)
- APOC3 (apolipoprotein C3)
- LIPG (lipase G, endothelial type)
- APOE (apolipoprotein E)
- LIPA (lipase A, lysosomal acid type)
- CPT1B (carnitine palmitoyltransferase 1B)
- LPL (lipoprotein lipase)
- MTTP (microsomal triglyceride transfer protein)
- APOB (apolipoprotein B)
- CPT1A (carnitine palmitoyltransferase 1A)
- DGAT2 (diacylglycerol O-acyltransferase 2)
- APOA4 (apolipoprotein A4)
- PNPLA3 (patatin like domain 3, 1-acylglycerol-3-phosphate O-acyltransferase)
- PNLIP (pancreatic lipase)
- CES1 (carboxylesterase 1)
- MOGAT2 (monoacylglycerol O-acyltransferase 2)
